DNALI1 (Homo sapiens): relations recorded in MSigDB transcription factor motif sets

DNALI1 has its expression controlled by BPTF; SP1; TP53.